# PA-1

Organism: Homo sapiens
Source: Harmonizome dataset COSMIC Cell Line Gene Mutation Profiles
Set type: cell line
Association: gene-cell line associations by mutation of gene in cell line
Measurement: gene mutation by data aggregation

Human ovary ascites teratocarcinoma cell line. The line was established from cells taken from ascitic fluid. (BRENDA Tissue and Enzyme Source Ontology, BTO_0001591)

Genes (397):
IL1RAPL2, LEPR, CDH3, LINGO4, FLNA, PPP1R15A, SEC16A, CDKL4, GOLGA6C, CSRNP2, BAAT, CHRND, TRIP11, ANKRD27, SLC4A1AP, DZIP3, PKDREJ, SLC6A3, EP400, TLR6, NPY4R, KDM5C, ERCC6L2, DIDO1, SUZ12,
PKD1, NEK1, HECTD3, METTL27, MSI1, ZDHHC23, CACNA1H, BTG3, DECR2, MRTFA, TMEM132C, ZNF486, KMT2D, ADGRE2, FANCD2, HTT, TCP11, ADAMTS14, MUC5B, TRMT9B, ACAD10, SYP, LRP2, EPPK1, HKDC1,
TTLL3, AKR1E2, GJB1, PTPRZ1, CFAP58, VCAN, PLEK2, MYO5A, PAH, CFAP97, XRCC1, RAB20, WNT2, TRIM64C, ENTPD7, KIAA1614, GRM7, APBA3, WNK3, IMP4, GDF9, PARD6B, AFTPH, SP5, ZNF627,
FAM120C, ANKHD1, NOD1, PCDHB7, NWD1, AP2A1, DMXL2, SALL3, PDK2, SLC22A5, USP13, OR5H15, MAST2, RBMXL3, MYO6, SNX8, EPB42, HLA-C, ANKRD36C, ZIM2, LRRC34, SLC2A8, SNX6, FASTK, LGR4,
APH1B, NELL1, DUSP28, PCNX2, FASTKD4, TWF2, DNAL1, SNCAIP, PPFIBP1, SORCS2, NTNG2, ZNF358, ZNF714, INSYN2B, MIA3, ITGA6, ADCY10, UFD1, RNF123, RAI1, CEP162, RNF185, COL24A1, CD180, PLBD2,
TULP1, GREB1, IFNE, OFCC1, RASIP1, F2, AHCTF1, NLGN4X, SETBP1, SORCS3, BEST3, AP4S1, SQLE, TMCO2, TRANK1, DERL1, TPST1, ZNF43, KRT7, SLC7A2, SIGLEC9, FAM9A, CLEC1B, SLC38A9, ARHGEF26,
ZNF185, OR10A7, STK26, MUC16, ZCCHC14, PPARA, CREBBP, OFD1, OBSCN, ITGB4, ZC3HAV1, XAF1, PLA2G4C, SLC5A5, PHC1P1, POC1B, ASF1A, SCML1, HOXC5, COL25A1, ZNF253, GTSE1, CERKL, GRM8, GAS2L3,
FRMPD1, ATPAF2, GAA, GNL3L, RAB34, CEP68, DDX60L, MAP2K2, ZC3H11A, CPZ, AVPR2, DTX3, TMEM156, ZNF292, MAMDC2, CLUH, OTULINL, SPATA3, SGSM2, ZUP1, MYH9, MUC5AC, DDX50, ZNF257, LRRIQ1,
EML1, RASGRF1, GATA1, TTN, NEO1, POM121L4P, RXFP2, CLSTN1, OPRM1, PEG3, OR51I1, NUCLEOLIN, TAS2R31, SLC66A1, TBCCD1, DIP2C, CXXC4, MUC4, ZNF836, SYNPO2, CACFD1, HSD3B2, IQUB, WDR7, MYLK,
PRKAR2B, CT45A5, TSLIG3C, KLHL36, CHD7, CYP4B1, ZNF878, NFATC1, ATP2C2, PGM5, OR5P2, KIAA1671, MFN2, ACTG1, SERPINB7, ACBD5, IL6ST, ZNF177, PCLO, HLA-DQB1, NRAP, ZFYVE28, SCN7A, FAM110B, WNT7A,
ADAMTSL2, SLC35H1, LIM2, CCT8L2, EHBP1L1, ZKSCAN8, GBA1, ZC3H14, TNKS, SPATA20, METAP2, MFSD1, ZHX3, OR13A1, TREML2, VWA8, CXCL16, TBL2, ANKHD1-EIF4EBP3, COL6A1, TAGAP, FAM193A, JARID2, BROX, PODN,
HSF2, SRPRB, RSPH3, GFPT2, RHOT2, TEKT5, GHITM, WDR93, HK3, GP2, EIF2AK1, PREP, EFR3A, DIP2B, LRBA, UBN1, PLEKHA5, ALG8, ZER1, KCTD16, ACVR2A, SMG7, NKD2, CBR3, ESPL1,
CTNND1, ING1, HUS1, TP53, PSMD2, CALR3, CCDC89, ZNF28, ZNF239, MTTP, ARHGEF6, SLC14A2, LRRTM3, RYR1, VIM, ETFDH, NRAS, SEZ6, NDUFS1, DGKB, NCKAP5L, RBM15B, TBC1D2B, ACACB, LRRK2,
HMGXB3, BAP1, NCS1, ITGB1, CASP1, ZNF729, RIF1, PPM1D, SLC25A45, POTEI, KCNK10, PGR, PLXNB3, RAF1, MTHFSD, RANBP6, NOAZFP, RND3, CA4, MED23, NBPF10, INPP5A, LILRA2, MACO1, IQCF3,
NOLC1, WSB2, NUP93, COL27A1, PTGS2, IL5RA, TFAP2E, FCN1, ATPAF1, ITIH6, ADCK1, PDE7B, KLHL24, KCNH1, PLBD1, HTR3D, CTC1, RASD2, CENPE, USHBP1, SKIC2, IFITM1, BICRAL, ZNF747, RETREG1,
NINL, AMD1, TP53BP1, PDE6A, GAB4, F2R, MAGEE1, OTOG, FANCA, DENND5B, CYP3A5, CHCHD5, CDH16, RIC1, TCF25, ADAMTS9, ELOA2, CGNL1, GALC, MAP1B, LGSN, TINAG
